Organism: Homo sapiens
Source: DGIdb

Targets (4):
- F10 (coagulation factor X): inhibitor; ChEMBL, GuideToPharmacology, TTD, TdgClinicalTrial
- APOB (apolipoprotein B): PharmGKB
- CES1 (carboxylesterase 1): PharmGKB
- CYP3A5 (cytochrome P450 family 3 subfamily A member 5): PharmGKB

Compound: EDOXABAN
